LMSU
Homo sapiens, Enrichr library DepMap WG CRISPR Screens Broad CellLines 2019

Set type: genes whose CRISPR knockout reduces the fitness of a cancer cell line
Resource: https://depmap.org/

Genes (339):
ABCB10 ACLY ACSL3 ACTR3 ACVR1B ADAM11 AFF3 AHCYL1 AKIRIN1 ALG8 ANKRD11 AP1B1 ARF1 ARHGAP11B ARID2 ARMC5 ARMC6 ARPC2 ATP5F1A ATP5MG ATP5PB ATP5PF ATP5PO ATP6V0E1 BCCIP
BECN1 BET1 BLM BLTP2 BPTF BRAT1 BRD2 BRMS1 BRPF1 BTBD9 BTF3 C19orf25 C3orf38 CACNB1 CBLN1 CCDC107 CCDC12 CCDC137 CCDC184 CCDC43 CDCA3 CDH5 CDIN1 CDK12 CELF1
CEP152 CFAP300 CHTF18 CLCC1 CLPB CMIP CNTNAP1 COA5 COP1 COX11 CPAP CRACDL CRK CTU1 CUL7 CWC25 CYB5R4 CYFIP1 DCAF6 DCPS DDRGK1 DDX19B DDX39B DERL2 DET1
DHX38 DIDO1 DIPK1A DNAJC2 DNM1 DNMT1 DOLPP1 DPM1 DPPA3 DPPA5 EAF1 ECT2L EDEM2 EGLN1 EGLN2 EIF3J ELAVL1 ELOVL1 EMC2 EMC6 EML2-AS1 ESCO2 ESRRA EXT2 FAAP100
FAAP20 FAAP24 FAM120A2P FANCF FANCM FBXW12 FDX1 FGFR1 FGFR1OP2 FIGNL1 FLII FOSL1 FZR1 GATAD2A GGT1 GNG5 GOLGA6L10 GOLGA6L6 GPATCH1 GPI GPRIN2 GRK2 GTF2F1 GTF2H2 GTF3C3
H2AC18 H2BC15 H2BC18 H2BC21 H3-5 HDAC7 HERC2 HIF1AN HNRNPD HS6ST1 HSPA13 HSPA8 IER3IP1 IFNLR1 ILK INTS12 ITGAV JAK1 JUN KAT14 KCNC4 KCNIP3 KCNK4 KCTD10 KIF18B
KIF20A KMT2B KRT17 KRTAP4-7 LAMTOR1 LARP1 LARP4 LENG1 LIG1 LMNA LSM10 LST1 MAPKAP1 MAPRE1 MATR3 MCRS1 MDC1 MED24 MED27 METTL23 MINDY2 MOGS MPP3 MRPL1 MRPL22
MRPL37 MRPL46 MRPS2 MRPS30 MSL1 NCOA4 NDUFA13 NDUFB7 NDUFS3 NFATC2IP NGDN NPIPA5 NPIPB5 NPM3 NSD1 NSMCE4A NSUN4 NTF3 NUFIP1 ODR4 OGDH OPA1 OR4N4 OSBP OST4
PABIR1 PALB2 PARL PARN PDCL3 PDGFRA PFDN4 PGBDF PGLS PI4KB PIGH PIP5K1A PITRM1 PMM2 PNISR POLR1G PRAC1 PRDX1 PRKAR1A PRLHR PROCA1 PRODH PSD4 PTAR1 PTCD1
PTMA PTP4A2 PYGM QRICH1 RAC3 RAD1 RAD50 RAD51B RBM18 RBM33 RBX1 RELA RET RFC1 RFFL RHEB RIF1 RMND5A RNASEH2A RPL35A RPP25L RPUSD3 RRAGA RRAGC SACK1C
SCYL1 SDHAF1 SEC11A SEMA3F SET SETD5 SGCE SH3PXD2A SLC18A3 SLC27A2 SLC35B2 SLC39A10 SLC4A5 SLC67A2 SMARCA4 SMARCA5 SMARCC1 SMG8 SNAI2 SNRPA SNX32 SOX10 SP2 SPAG5 SPTSSA
SREBF1 SRRD SSB STRA13 STUB1 SUB1 SYT15 TAF1A TBC1D29P TBC1D8 TBL1XR1 TBP TEFM TEPSIN TGFBR1 TIMM17A TM2D2 TM9SF4 TMEM167A TMEM185B TMEM72 TNPO1 TOMM70 TRIR TRMT6
TRMT61A TSLIG1 TTC14 TTF1 TVP23C TXNDC17 UBE2C UBE2O UBE2S UBIAD1 UFSP2 USE1 USP1 UXS1 VPS16 VPS36 VPS39 VPS72 WBP4 WDR48 WDR54 WDR83 WHAMM XKR7 XPOT
XRCC1 YBX3 YIPF5 ZC3H10 ZC3HC1 ZFAND5 ZFP36L1 ZFR ZGRF1 ZNF143 ZNF335 ZNF658 ZNHIT1 ZZZ3
